# PMC11126959__F3

Organism: Homo sapiens
Source: Harmonizome dataset PFOCR Pathway Figure Associations 2024
Set type: pathway
Association: protein-pathway associations extracted from figures in published literature
Measurement: association by literature curation

Autophagy pathway (Pathway Figure Optical Character Recognition, )

Genes (7):
- ULK1 (unc-51 like autophagy activating kinase 1)
- ATG12 (autophagy related 12)
- ATG5 (autophagy related 5)
- MTOR (mechanistic target of rapamycin kinase)
- SNAP29 (synaptosome associated protein 29)
- CAMKK2 (calcium/calmodulin dependent protein kinase kinase 2)
- ATG16L1 (autophagy related 16 like 1)

Study: PMC11126959
Link: https://pfocr.wikipathways.org/figures/PMC11126959__F3.html
